Organism: Xenopus tropicalis
Source: Alliance of Genome Resources disease annotations
Evidence codes: IEA electronic annotation

Associated genes (1):
- klhl40 (kelch like family member 40): implicated via orthology, IEA based on KLHL40 (Hsa), Klhl40 (Mmu)

Disease: nemaline myopathy 8
A nemaline myopathy characterized by fetal akinesia or hypokinesia, followed by contractures, fractures, respiratory failure, and swallowing difficulties apparent at birth that has material basis in homozygous or compound heterozygous mutation in the KLHL40 gene on chromosome 3p22.
Identifier: DOID:0110930
Synonyms: NEM8; nemaline myopathy 8, autosomal recessive
Parent terms: is a autosomal recessive disease; is a nemaline myopathy
